# translesion synthesis

Organism: Caenorhabditis elegans
Source: Gene Ontology annotations
Aspect: biological process
Evidence codes: IBA biological aspect of ancestor; IEA electronic annotation; IMP mutant phenotype

The replication of damaged DNA by synthesis across a lesion in the template strand; a specialized DNA polymerase or replication complex inserts a defined nucleotide across from the lesion which allows DNA synthesis to continue beyond the lesion. This process can be mutagenic depending on the damaged nucleotide and the inserted nucleotide.

Genes annotated directly (5):
- dvc-1 (DNA-dependent metalloprotease dvc-1): involved in, IBA
- pcn-1 (Proliferating cell nuclear antigen): involved in, IBA
- polh-1 (DNA polymerase eta): involved in, IEA
- polk-1 (DNA polymerase kappa): involved in, IMP PMID:16549501
- rev-3 (DNA polymerase): involved in, IEA

Further genes annotated to more specific terms (3):
pole-2 rev-1 tag-307

Identifier: GO:0019985
Synonyms: bypass DNA synthesis
Parent terms: is a DNA damage tolerance; is a DNA synthesis involved in DNA replication
Child terms with annotated genes: error-prone translesion synthesis (5); error-free translesion synthesis (2)
